PMC10242447-mmc2.xlsx-TI DEGs-Table S1 TIGs Comparison Between Each Trained Monocyte Sub-Population T3m LPS With Monocytes T0 LPS IRF6
Homo sapiens, Enrichr library Rummagene transcription factors

Study: PMC10242447
Set type: gene sets mined from supplementary tables of open-access papers
Resource: https://rummagene.com/

Genes (779):
ABCA1, ABCA6, ABL2, ACOD1, ACSL1, ACSL4, ACTG1, ACTN1, ACTR2, ADA, ADAM17, ADAM19, ADGRE2, ADGRE5, ADM, ADORA2A, ADSS2, AGAP3, AGPAT4, AHNAK, AIM2, AK4, AK4P3, AKIRIN2, ALCAM,
ALOX5AP, AMD1, AMPD3, ANKRD11, ANKRD12, ANKRD28, ANO6, ANPEP, ANTXR2, ANXA2, ANXA2P2, ANXA2R, ANXA5, AP1S2, APLP2, APOL1, APOL2, AQP9, ARAP2, ARF4, ARFGAP3, ARHGDIA, ARID5B, ARL4C, ARL6IP5,
ARL8B, ARRDC3, ARRDC4, ASAP1, ASCL2, ASH1L, ASPH, ATF3, ATG3, ATP13A3, ATP1A1, ATP1B3, ATP6V0B, ATP6V0C, ATP6V0E1, ATP6V1F, ATP6V1G1, ATP6V1H, ATXN1, B2M, B3GNT5, BAALC, BANP, BASP1, BATF3,
BAZ1A, BCAT1, BCL2A1, BCL2L14, BIRC3, BLTP3B, BLVRA, BNIP3L, BRI3, BRK1, BTF3, BTG1, BTG3, BZW1, C3AR1, C8orf44-SGK3, CACNA1A, CALHM6, CALM1, CALM2, CALR, CANX, CAP1, CAPG, CAPN2,
CASP4, CASP5, CASP7, CASP8, CAST, CCL18, CCL2, CCL20, CCL3, CCL3L1, CCL3L3, CCL4, CCL4L1, CCL4L2, CCL7, CCR1, CCZ1, CCZ1B, CD109, CD226, CD274, CD40, CD48, CD53, CD59,
CD63, CD68, CD69, CD80, CD82, CD83, CD86, CD93, CD99, CDC42EP2, CDC42EP3, CDC42SE2, CEBPB, CEP135, CEP170, CES1, CES1P1, CFB, CFLAR, CFP, CHD4, CHMP2A, CHST7, CKAP4, CLCF1,
CLEC2D, CLEC5A, CLEC7A, CLTA, CLTC, CNDP2, CORO1C, COTL1, COX17, COX4I1, CPVL, CREBRF, CREG1, CREM, CRIM1, CSF2, CSF3, CSF3R, CSRNP1, CSTA, CSTB, CTNNA1, CTSC, CTSD, CTSL,
CTSV, CTSZ, CXCL1, CXCL10, CXCL11, CXCL16, CXCL2, CXCL3, CXCL5, CXCL6, CYBA, CYBB, CYFIP1, CYP1B1, CYRIA, CYTIP, DAZAP2, DBI, DDX17, DDX3Y, DENND4A, DHX58, DICER1, DLD, DMXL2,
DNAAF1, DNAJA1, DNAJB11, DNAJB6, DNAJC3, DNTTIP2, DOCK4, DOCK8, DOT1L, DSE, DUSP16, DUSP2, DUSP5, DUSP6, DYNC1H1, DYNLL1, EAF1, EBI3, EDEM1, EEF1D, EFHD2, EHD1, EIF4A1, EIF5, ELF1,
ELOVL7, EMD, EMP3, ENG, ENY2, EPB41L3, EPM2AIP1, EREG, ERGIC1, ETHE1, EVA1B, EVL, EXT1, FAM107B, FAM133A, FAM133B, FAU, FCGR3A, FCGR3B, FCGRT, FCN1, FCN2, FERMT3, FFAR2, FGD2,
FGL2, FGR, FKBP5, FLNA, FLOT1, FNBP4, FNDC3B, FOSL2, FOXO3, FOXP1, FTL, GABARAP, GABARAPL2, GADD45B, GADD45GIP1, GAPDH, GBP1, GBP2, GBP3, GBP5, GCA, GCH1, GCLC, GCLM, GJB2,
GLIPR1, GLIPR2, GNA12, GNA15, GNB1, GNB4, GNG2, GNS, GPAT4, GPBP1, GPR108, GPX4, GRAMD1A, GRN, GSDME, GSTK1, GSTO1, GTF2B, HCAR2, HCAR3, HCK, HDGF, HEG1, HIF1A, HIPK2,
HK2, HMGA1, HNRNPA2B1, HNRNPH2, HNRNPM, HOMER3, HPSE, HSH2D, HSP90B1, HSP90B2P, HSPA5, HSPA9, IAH1, ICAM2, IDO1, IER2, IER3, IFI30, IFI35, IFIH1, IFIT1, IFIT1B, IFIT2, IFIT3, IFITM1,
IFITM2, IFITM3, IFNB1, IFNGR1, IGSF6, IL10, IL10RA, IL12A, IL13RA1, IL15, IL18, IL19, IL1A, IL1R1, IL1RN, IL27, IL2RA, IL2RG, IL36G, IL3RA, IL6, IL6R, IL7R, INSIG1, IQGAP2,
IRAK1, IRAK2, IRAK3, IRF1, IRF7, IRF8, ISG15, ISG20, ITGA5, ITGAV, ITGAX, ITGB1, ITGB8, JAK1, JARID2, JPT1, JUN, JUND, KANK1, KCNJ2, KCTD12, KDELR2, KDM6A, KDM7A, KHDRBS1,
KLF4, KLF6, KMO, KMT2C, KMT2E, LACTB, LAP3, LAPTM5, LDLR, LENG9, LGALS1, LGALS3, LHFPL2, LILRA1, LILRA2, LILRA3, LILRA4, LILRA5, LILRA6, LILRB1, LILRB2, LILRB5, LMO2, LMO4, LPXN,
LST1, LY6E, LYN, LYPD3, LYSMD2, LYZ, MAML2, MANF, MAP2K3, MAP3K20, MAP4K4, MAPK6, MAPKAPK2, MARCKS, MARCKSL1, MARCO, MASTL, MBNL1, MDM2, MED13, MEFV, MET, MGST1, MIDN, MLLT6,
MMP14, MMP19, MMP9, MN1, MNDA, MOB1A, MPZL1, MS4A4A, MS4A4E, MS4A7, MSANTD3, MSC, MSN, MSR1, MTF1, MTHFD2L, MYCBP2, MYDGF, MYL6, MYO9B, N4BP2L2, NAA50, NAP1L1, NBN, NCS1,
NDRG1, NDUFB9, NEK7, NEMP1, NENF, NFIL3, NFKB2, NFKBID, NFKBIZ, NIBAN2, NME1-NME2, NME2, NME2P1, NMI, NOTCH2, NPC1, NR4A1, NR4A3, NRIP3, NT5C3A, NUB1, OAS1, OASL, OLR1, OSM,
OTUD1, OXSR1, P2RX7, P4HB, PABPC1, PABPC3, PABPC4, PAG1, PAK2, PALM2AKAP2, PAPOLA, PAPSS2, PCGF5, PCID2, PDCD4, PDE4A, PDE4DIP, PDE7A, PDIA3, PDIA6, PDLIM5, PDLIM7, PDXK, PEA15, PEDS1,
PEDS1-UBE2V1, PELI1, PFDN5, PFN1, PGD, PHACTR1, PHLDA1, PIK3CB, PIK3R5, PIM3, PITPNA, PJA2, PKM, PLA2G7, PLAC8, PLAUR, PLD1, PLEC, PLEK, PLEKHO1, PLIN3, PLK3, PLP2, PMAIP1, PMEPA1,
PMP22, PNP, PNRC2, PPIB, PPIF, PPM1K, PPP1R14B, PPP1R15A, PPP1R17, PPP1R18, PPP2CB, PPP4C, PRDX1, PRKAG2, PSMA4, PSMA6, PSMA7, PSMB8, PSMB9, PSMD11, PSMD7, PTAFR, PTGER4, PTGIR, PTGS2,
PTPN1, PTPN12, PTPRC, PTPRE, PTX3, PYHIN1, RAB10, RAB13, RAB31, RAB5IF, RABGAP1L, RABGEF1, RAC1, RALGDS, RAP2C, RAPGEF2, RASGEF1B, RB1CC1, RBBP6, RBCK1, RBKS, RBM17, RCSD1, REL, REV3L,
RGS10, RHOA, RHOH, RHOQ, RHOU, RIGI, RIN2, RIPK2, RIPOR2, RIT1, RNASEK, RNF13, RNF144B, RNF149, RNF19B, RSAD2, RTN4, RUBCNL, RYBP, S100A10, S100A4, S100A6, S100A8, S100A9, SAMD9L,
SAR1A, SASH1, SCARB2, SDC2, SDCBP, SDF2L1, SEC22B, SEC24D, SEC61A1, SEC61B, SEC61G, SEC62, SEL1L, SELENOK, SEMA3C, SEMA6B, SFR1, SFT2D2, SGK3, SGPL1, SGPP2, SH3BGRL3, SH3BP5, SH3KBP1, SIAH2,
SIGLEC14, SIGLEC5, SIPA1L1, SLAMF1, SLAMF7, SLC11A1, SLC11A2, SLC15A3, SLC16A10, SLC16A3, SLC16A6, SLC25A37, SLC2A14, SLC2A3, SLC31A2, SLC39A8, SLC43A2, SLC44A1, SLC6A6, SLC71A1, SLC7A11, SLC7A5, SLC7A7, SMAP2, SMARCA5,
SMCHD1, SMCO4, SMIM3, SMOX, SMPDL3A, SNX10, SNX9, SOCS1, SOD1, SOS1, SP110, SP140, SP140L, SPCS3, SPHK1, SQSTM1, SRGAP1, SRGN, SRI, SRSF7, SSH1, SSR2, SSR4, ST3GAL1, ST8SIA4,
STAG2, STARD4, STAT3, STAT4, STAT5A, STK17B, STK26, STK4, STX11, SUCNR1, SURF4, SYNJ2, TAF13, TAGAP, TALDO1, TAOK3, TAP1, TBC1D7, TCF7L2, TDP2, TENT5A, TET2, TGFB1, THAP2, THBS1,
TICAM1, TLE4, TLK1, TLNRD1, TLR2, TM9SF3, TMED2, TMEM140, TMSB4X, TNF, TNFRSF1B, TNFSF10, TNFSF13B, TNFSF14, TNFSF8, TNIP1, TNIP3, TOM1, TOP1, TP53BP2, TPM4, TPP1, TPRA1, TPT1, TPT1P8,
TRAF1, TRAM1, TRAPPC5, TREM1, TRIM69, TSC22D1, TUBA1B, TUBA1C, TUBA4A, TUBB4B, TUT7, TXNIP, TXNRD1, UBA52, UBC, UBE2E1, UBE2S, UBTD2, UGP2, USP15, VAPA, VASP, VCAN, VCPIP1, VEGFA,
VIM, VMO1, VRK2, WARS1, WDR11, WIPF1, WSB1, WTAP, XRN1, YBX1, YRDC, YWHAB, YWHAE, YWHAQ, YWHAZ, ZC3HAV1, ZFP36, ZFR, ZFX, ZFYVE16, ZKSCAN1, ZNF697, ZNF706, ZNG1A, ZNG1B,
ZNG1C, ZNG1E, ZNG1F, ZNRF2
